ZNF510 (zinc finger protein 510)
Homo sapiens, ChEA3 tissue library, ovary

Content: genes co-expressed with the factor in samples of this tissue

Co-expressed genes (300):
EFCAB7, ZNF782, TTC3P1, RP11-218E15.1, TFAP2D, RP11-407P15.1, SMCO2, DHX29, SETP10, TSEN15P2, RSU1P3, SHLD2P3, SPDYE18, RP11-707M1.7, RP4-673D20.6, CHCHD3P2, ACTRT2, RP11-553L6.3, PUDPP3, RPL5P16, AKR1C5P, SEPTIN7P3, ARPC3P1, RPS3AP34, CTC-534B23.1,
GS1-383H3.6, HNRNPA3P3, MARK2P17, TUBB8, HMGB3P26, OR56A1, AP003385.2, RP11-118D22.3, SOCS5P5, RP11-383F6.1, PRG2, TNFRSF17, ATAD5, HMGB3P6, HNRNPA1P61, TRBV12-2, NDUFB4P9, AC073052.1, VEGFD, GU182343.1, AK4P6, SYDE2, FRG1DP, RP6-22P16.1, PCDHB7,
RP11-236F9.2, MTND1P16, RP11-791G16.4, C1QBPP1, ETAA1, RPS15AP18, RP11-568G20.2, NIP7P3, ZNF402P, AC133551.1, SMIM35, RP11-263K4.1, AIMP1P1, GUSBP3, CAMSAP2, KRT17P7, MTCO1P14, CAPS2, POU5F1B, TUBA5P, PCDHGB8P, SEC23IP, RPL23AP91, RP11-40B20.1, OR2A14,
AIRE, IQCC, CFAP144P1, RP11-461G12.2, CDC42P5, ARB2A, RP11-54F2.1, NDNF, BX004987.1, HOXC9, MRPL58, PVALB, DDX3P1, TP53TG3F, CTSE, RP11-345I18.4, TPM4P1, OR5BJ1P, RP1-27O5.3, RP11-95M15.2, TVP23CP1, INVS, BCL6B, AL592183.1, SAMTOR,
KIF5B, RPL9P30, TDRD6, PRKY, RP11-1H8.6, CLEC19A, TAF1L, SNRPEP9, CEP290, KIAA1586, H1-9P, NPM1P39, RP4-592A1.2, RPL7P21, DMXL2, CIMIP5, ERCC6L2, REDIC1, AC124312.1, RP11-619A10.1, SETX, ZSWIM3, AADACL4, RP11-557J10.3, SENP6,
RPS18P13, RPS3AP40, KRT18P12, LIG4, SNX25, AP000705.8, BRD10, FRMPD4, RP11-15J10.8, CTPS2, RP11-570G20.1, RPS27P20, IPO8, ZKSCAN8P1, HSPD1P10, MTCO1P15, TP53BP1, CTD-2110K23.1, SLC25A38P1, E2F8, SLK, VPS54, MAP3K2, RP11-717K11.2, PCDHGB7,
AC008074.5, ATL3, RP11-578F21.1, RP11-274J2.1, ZNF721, PCM1, CHM, HSD17B3, MRPS18AP1, OR2B2, CSNK1G3, TRPC5, IL15, CYTIP, PRDX3P1, KIF13A, RP11-295P9.2, SPIRE1, CYP4V2, SIX3, OR2W3, PM20D1, CDK14, VAMP4, PDZD8,
RP11-181D18.4, DCAF4L1, CH17-385C13.2, AMER2, AC009022.1, RP11-58A17.2, CCDC192, SLFN12, ZNF654, ASTL, AP1AR, SRGAP2D, TRAPPC11, N4BP2, OSTM1, FAM231C, HIPK1, RP11-345F18.1, DST, KTN1, CIMIP4, NEDD1, BLTP1, BRDT, RP11-382A20.3,
RP11-141C7.3, IGIP, CRYBG3, MEGF11, RP3-400B16.2, USP34, TCF3P1, STAG1, HIVEP2, RP11-350J20.9, FAM231A, RSBN1, AC023283.1, HSP90B1, MIB1, SNX30, PCLO, MEGF10, SLC25A38, RANP8, NIN, RPL17P33, ARNT, TLX1, MRM3P1,
C9orf72, KDM3A, RP11-210N13.1, CILK1, PDIA3P1, ABTB3, RP11-446E9.1, PARD6G, USP47, NUP98, MATR3, AC009950.1, TCEAL6, FAM135A, CCDC110, SMCHD1, HLA-DRB7, SCYL3, PURA, ERBIN, C3orf80, LTBP2, CTC-325H20.7, KRTAP1-4, PRP4K,
AKR1B1P8, PHF14, TASOR, CHD1, YPEL1, ARHGAP12, SPDYE13, PCDHA3, ZNF268, ZNF765, DRP2, CAB39P1, AC130360.7, RTL1, RP11-93I21.2, DMXL1, HACE1, KMO, MESTP1, IBTK, HNRNPA1P33, RP1-228H13.2, WDR11, AC073055.2, NUAK1,
PTAR1, ATP11B, APC, RBBP6, SENP1, CFAP97, ANKRD62P1, ANKIB1, B4GALT6, SLC16A7, RP11-129H15.4, POLK, RNF169, STRN, ZNF343, RP11-438E8.2, THAP12P3, DOP1A, ADAM20P2, CEP350, OR56B3P, AC074367.1, GPR171, OLFM1, IGFL4
